GO term: dolichol-linked oligosaccharide biosynthetic process
Species: Danio rerio
Database: Gene Ontology annotations
Description: The chemical reactions and pathways resulting in the formation of dolichol-linked oligosaccharide, usually by a stepwise addition of glycosyl chains to endoplasmic reticulum membrane-bound dolichol-P.
Identifier: GO:0006488
Synonyms: dolichol-linked oligosaccharide anabolism; dolichol-linked oligosaccharide biosynthesis; dolichol-linked oligosaccharide formation; dolichol-linked oligosaccharide synthesis; N-linked glycan precursor biosynthesis; N-linked glycan precursor biosynthetic process
Parent terms: is a carbohydrate derivative biosynthetic process; part of protein N-linked glycosylation
Aspect: biological process
Evidence codes: IBA biological aspect of ancestor; IEA electronic annotation; ISS sequence or structural similarity

Genes annotated directly (3):
- alg11 (ALG11 alpha-1,2-mannosyltransferase): involved in, ISS; IBA
- dpm3 (dolichyl-phosphate mannosyltransferase subunit 3, regulatory): involved in, IBA
- srd5a3 (steroid 5 alpha-reductase 3): involved in, IBA

Genes annotated directly: involved in, IEA (4):
alg10, alg6, rft1, zgc:92907
